ZNF682 (zinc finger protein 682)
Homo sapiens, ChEA3 tissue library, ovary

Content: genes co-expressed with the factor in samples of this tissue

Co-expressed genes (300):
RPL31P58, ZFP30, CCDC30, ZNF849P, MPHOSPH8, RPL21P32, OR4A14P, AC126544.4, CDCA3, RP11-9D8.1, RP11-365D23.4, BNIP3P29, RP11-317B7.2, AC139103.1, LSMEM1, TERF1P1, RP11-332O19.2, RPL21P129, AC092106.1, RP11-39C10.1, POLR3C, HNRNPA1P73, RP11-204E4.4, RP11-310H4.6, IKZF3,
B3GAT2, AC006328.1, AC012005.2, AC005776.1, ETF1P1, RP3-415N12.1, HIGD1C, ZNF736P8Y, CTA-415G2.2, AGGF1P3, MTND1P34, RPL5P18, MTND2P40, THAP12P2, RP11-474L11.5, AL121657.4, RP11-2G17.1, RP11-5A11.2, HNRNPDP1, AC138517.6, AC023128.2, RP11-42O15.2, MTCO3P17, SETP11, COX6CP8,
CPLANE1, RP11-18B3.3, NPM1P28, FARSBP1, FAM133CP, ZNF507, RP11-302F12.2, BTBD10P2, RP11-107K17.2, RP13-93L13.1, OR7E117P, ZNF44, PPATP1, VSX2, RP11-359H18.2, CTAGE11P, RPL12P14, HNRNPA1P11, SETP22, RP11-193I22.2, GSX2, RP11-481A20.10, IL6STP1, GPX1P2, RP3-405J10.5,
ETV3L, RP11-257I8.1, AC009963.6, RP11-102M11.1, RP11-484D2.3, RP11-744D14.1, CBX3P5, HNRNPKP3, RP11-1217F2.9, RP11-1074O12.1, TAS2R15P, RP11-927P21.5, AC004019.10, RP11-365O16.5, IL33R, RP6-24A23.6, HORMAD1, CDK20, RP11-206F17.2, DCAF13P3, MTA3, RAB41, RP11-252O18.3, AC124914.3, KRABD2,
AC105402.2, MTND4P13, SETP5, HNRNPCP8, FZD4, CUL4AP1, HNRNPA1P36, RPL12P4, CYP3A7-CYP3A51P, ZNF85, RP11-382H24.2, RPL31P7, ICE2, HNRNPA1P12, SEPTIN14P12, RPS3AP46, HNRNPA1P13, HNRNPA1P37, KIF5B, RP11-22B10.3, RP11-478B9.3, PDCL3P4, SCG3, RP5-928E24.4, NTSR2,
UBE2V1P2, CTD-2083E4.5, RP11-531F16.3, RP11-47I22.4, CNOT6LP1, RNF144A, C9orf152, AC007326.9, RPS10P3, ZNF429, RP11-616M17.1, RP11-729L2.2, TLK1P1, DUTP2, UBTFL9, SLC9A7, FSD2, HSPA8P11, ERMN, RPL17P26, TAS2R19, GMEB1, IMMP1LP1, SETP20, KIAA1143,
HSPA8P18, CTD-2542C24.14, SEL1L2, OPRD1, RPS13P2, ZNF37A, KRTAP4-1, LGI2, USP9YP21, E2F6P4, SETP3, RPL21P127, RPL17P20, CALM2P4, RPL5P17, RP1-190J20.2, DORIP1, TAS2R63P, RHOXF2B, AP000866.1, BAZ2B, CCDC13, ZNF98, RPS3AP39, PARP15,
GRAMD4P3, AC079248.1, SPP2, CTAGE16P, ANGEL2, SETP21, NF1P12, PFN1P2, CTC-463N11.1, ZNF391, HNRNPA1P52, RP11-673D15.8, FBXL2, AC006946.12, LHFPL5, EEF1A1P31, DYNLT2, THAP9, MTND4LP5, RP11-58A17.2, PBX1, CEP44, RAB39A, PLEKHA4, COA1,
NDE1, ZNF433, AP002962.1, SETP14, NPM1P48, RP4-714D9.4, FLT1, CCSAP, HNRNPA1P43, KRT8P22, HOXD10, RP11-674I16.2, CASP6, TYW3, RP11-1217F2.22, U91328.2, MED6, NOTCH2NLA, RMI1, HSPA14, RPS4XP1, SLC25A52, RP11-557F20.2, ARF1P2, NDUFB9P2,
SNX19P2, SLC16A6P1, PNMA5, AC008280.1, PIGB, HTATSF1P1, RP11-446E9.1, TSNAX-DISC1, MTND6P4, CASP8AP2, ZNF285, RAB13, ANKRD12, SHISA9, VN1R81P, RP11-56B16.2, N4BP2, ZNF729, RPL12P17, GPR171, ASTE1, HMGB3P15, ERLEC1P1, SETSIP, CSNK2A3,
THAP12P3, IKZF2, BRCC3, RP11-365H23.1, NKAPP1, RBM4B, ZNF354C, RPL9P25, KRT8P24, OCLM, MRPS31P5, HAUS6P1, BCORP1, CLCN5, ZNF132, RP11-561N12.2, RP5-1132H15.3, AGGF1P2, EIF2S2P2, ZNF528, FANCB, KCNK2, RP11-673D15.9, HSPA8P7, TBC1D12,
RP11-815J4.6, ZNF606, MED21, POLR3GP1, DDX3Y, RP3-366N23.4, EXOC5P1, HSP90B3P, HNRNPA1P15, HNRNPA3P8, PLAA, MRPS14, RPS15AP10, PSMD10P1, OR7E33P, OTUD3, PIK3CG, AC110615.1, RRN3P1, ATF4P3, RP11-430L17.1, ZNF699, PGAM1P7, STX17, KDM3A
